Phenotype: Corticospinal tract hypoplasia
Species: Homo sapiens
Database: Human Phenotype Ontology gene annotations
Identifier: HP:0007016
Parent terms: is a Aplasia/Hypoplasia involving the corticospinal tracts

Genes with this phenotype in their diseases (2):
- L1CAM (L1 cell adhesion molecule): X-linked hydrocephalus with stenosis of the aqueduct of Sylvius (OMIM:307000)
- PDHB (pyruvate dehydrogenase E1 subunit beta): Pyruvate dehydrogenase E1-beta deficiency (ORPHA:255138, occasional)
